microRNA set: SMAD1
Species: Homo sapiens
Database: miEAA, miRTarBase mature

microRNAs (15):
- hsa-miR-3117-3p
- hsa-miR-30c-5p
- hsa-miR-675-3p
- hsa-miR-21-3p
- hsa-miR-26a-5p
- hsa-miR-186-5p
- hsa-miR-30d-5p
- hsa-miR-155-5p
- hsa-miR-26b-5p
- hsa-miR-30a-5p
- hsa-miR-16-5p
- hsa-miR-30b-5p
- hsa-miR-122b-3p
- hsa-miR-205-5p
- hsa-miR-216b-5p
